Set: VIP+ FNDC1+ Layer 1-3 GABAergic Neuron CL0000617
Species: Homo sapiens
Database: Enrichr library Azimuth Cell Types 2021
Set type: marker genes of a cell type
Resource: https://azimuth.hubmapconsortium.org/

Genes (10):
- FNDC1 (fibronectin type III domain containing 1)
- ASIC4 (acid sensing ion channel subunit family member 4)
- NPR3 (natriuretic peptide receptor 3)
- ADAM33 (ADAM metallopeptidase domain 33)
- ADAMTS19 (ADAM metallopeptidase with thrombospondin type 1 motif 19)
- EPHA7 (EPH receptor A7)
- SHISA8 (shisa family member 8)
- LINC01170 (long independently transcribed non-coding RNA 1170)
- PRR16 (proline rich 16)
- VIP (vasoactive intestinal peptide)
